GO term: phototransduction
Species: Danio rerio
Database: Gene Ontology annotations
Description: The sequence of reactions within a cell required to convert absorbed photons into a molecular signal.
Identifier: GO:0007602
Parent terms: is a signal transduction; is a detection of light stimulus
Child terms with annotated genes: phototransduction, visible light (4); red, far-red light phototransduction (1); G protein-coupled opsin signaling pathway (2)
Aspect: biological process
Evidence codes: IBA biological aspect of ancestor; IDA direct assay; IEA electronic annotation

Genes annotated directly (4):
- opn7a (opsin 7, group member a): acts upstream of or within, IDA PMID:26450929
- opn7b (opsin 7, group member b): acts upstream of or within, IDA PMID:26450929
- opn7d (opsin 7, group member d): acts upstream of or within, IDA PMID:26450929
- rhol (rhodopsin, like): involved in, IEA

Genes annotated directly: involved in, IBA (8):
cabp1a cabp2a cabp2b cabp4 cabp5a opn4.1 opn4a tmtopsb

Genes annotated directly: involved in, IEA; IBA (8):
opn1lw1 opn1mw1 opn1mw3 opn1mw4 opn1mw2 opn1sw2 rho opn1lw2

Further genes annotated to more specific terms (2):
grk7a, ush2a
